Gene set: Pigmented paravenous retinochoroidal atrophy ORPHA:251295
Species: Homo sapiens
Database: Enrichr library Orphanet Augmented 2021
Set type: genes associated with a disease
Resource: http://www.orphadata.org/

Genes (100):
- AKAP6 (A-kinase anchoring protein 6)
- AMER2 (APC membrane recruitment protein 2)
- AMER3 (APC membrane recruitment protein 3)
- ANKS1B (ankyrin repeat and sterile alpha motif domain containing 1B)
- ATCAY (ATCAY kinesin light chain interacting caytaxin)
- ATP1B2 (ATPase Na+/K+ transporting subunit beta 2)
- B3GAT2 (beta-1,3-glucuronyltransferase 2)
- CACNA1A (calcium voltage-gated channel subunit alpha1 A)
- CACNG2 (calcium voltage-gated channel auxiliary subunit gamma 2)
- CACNG3 (calcium voltage-gated channel auxiliary subunit gamma 3)
- CADM2 (cell adhesion molecule 2)
- CDH20 (cadherin 20)
- CDH7 (cadherin 7)
- CELF4 (CUGBP Elav-like family member 4)
- CELF5 (CUGBP Elav-like family member 5)
- CLVS1 (clavesin 1)
- CLVS2 (clavesin 2)
- CNTN2 (contactin 2)
- CNTNAP4 (contactin associated protein family member 4)
- CRB1 (crumbs cell polarity complex component 1)
- CTNNA2 (catenin alpha 2)
- DCX (doublecortin)
- DDX25 (DEAD-box helicase 25)
- DGKB (diacylglycerol kinase beta)
- DIRAS2 (DIRAS family GTPase 2)
- DPP6 (dipeptidyl peptidase like 6)
- EFR3B (EFR3 homolog B)
- ELAVL3 (ELAV like RNA binding protein 3)
- FABP7 (fatty acid binding protein 7)
- FRRS1L (ferric chelate reductase 1 like)
- GABBR2 (gamma-aminobutyric acid type B receptor subunit 2)
- GABRA1 (gamma-aminobutyric acid type A receptor subunit alpha1)
- GFAP (glial fibrillary acidic protein)
- GPM6A (glycoprotein M6A)
- GRIA1 (glutamate ionotropic receptor AMPA type subunit 1)
- GRIA2 (glutamate ionotropic receptor AMPA type subunit 2)
- GRIA4 (glutamate ionotropic receptor AMPA type subunit 4)
- GRM1 (glutamate metabotropic receptor 1)
- GRM3 (glutamate metabotropic receptor 3)
- GRM5 (glutamate metabotropic receptor 5)
- GRM7 (glutamate metabotropic receptor 7)
- HCN1 (hyperpolarization activated cyclic nucleotide gated potassium channel 1)
- HEPACAM (hepatic and glial cell adhesion molecule)
- HTR5A (5-hydroxytryptamine receptor 5A)
- KCNJ6 (potassium inwardly rectifying channel subfamily J member 6)
- KCNJ9 (potassium inwardly rectifying channel subfamily J member 9)
- LGI1 (leucine rich glioma inactivated 1)
- LIX1 (limb and CNS expressed 1)
- MAGI2 (membrane associated guanylate kinase, WW and PDZ domain containing 2)
- MCF2L2 (MCF.2 cell line derived transforming sequence-like 2)
- MIR9-1HG (MIR9-1 host gene)
- MMD2 (monocyte to macrophage differentiation associated 2)
- MOBP (myelin associated oligodendrocyte basic protein)
- MYT1L (myelin transcription factor 1 like)
- NCAN (neurocan)
- NEUROD1 (neuronal differentiation 1)
- NEUROD2 (neuronal differentiation 2)
- NPAS3 (neuronal PAS domain protein 3)
- NSG2 (neuronal vesicle trafficking associated 2)
- NTRK3 (neurotrophic receptor tyrosine kinase 3)
- NXPH1 (neurexophilin 1)
- PAK3 (p21 (RAC1) activated kinase 3)
- PCDH15 (protocadherin related 15)
- PCDH9 (protocadherin 9)
- PMP2 (peripheral myelin protein 2)
- RFX4 (regulatory factor X4)
- RGS8 (regulator of G protein signaling 8)
- RYR3 (ryanodine receptor 3)
- SCN1A (sodium voltage-gated channel alpha subunit 1)
- SCN2B (sodium voltage-gated channel beta subunit 2)
- SCN3B (sodium voltage-gated channel beta subunit 3)
- SCRG1 (stimulator of chondrogenesis 1)
- SEZ6 (seizure related 6 homolog)
- SLC17A6 (solute carrier family 17 member 6)
- SLC1A2 (solute carrier family 1 member 2)
- SLC24A2 (solute carrier family 24 member 2)
- SLC39A12 (solute carrier family 39 member 12)
- SLC7A14 (solute carrier family 7 member 14)
- SLITRK1 (SLIT and NTRK like family member 1)
- SLITRK2 (SLIT and NTRK like family member 2)
- SLITRK5 (SLIT and NTRK like family member 5)
- SNTG1 (syntrophin gamma 1)
- SRGAP3 (SLIT-ROBO Rho GTPase activating protein 3)
- SRRM4 (serine/arginine repetitive matrix 4)
- ST18 (ST18 C2H2C-type zinc finger transcription factor)
- ST8SIA1 (ST8 alpha-N-acetyl-neuraminide alpha-2,8-sialyltransferase 1)
- ST8SIA3 (ST8 alpha-N-acetyl-neuraminide alpha-2,8-sialyltransferase 3)
- ST8SIA5 (ST8 alpha-N-acetyl-neuraminide alpha-2,8-sialyltransferase 5)
- STMN4 (stathmin 4)
- SVOP (SV2 related protein)
- TBR1 (T-box brain transcription factor 1)
- TMEM130 (transmembrane protein 130)
- TMEM196 (transmembrane protein 196)
- TNR (tenascin R)
- TRPM3 (transient receptor potential cation channel subfamily M member 3)
- TTYH1 (tweety family member 1)
- UNC13C (unc-13 homolog C)
- UNC79 (unc-79 subunit of NALCN channel complex)
- VWC2L (von Willebrand factor C domain containing 2 like)
- XKR4 (XK related 4)
